GO term: UDP-galactosyltransferase activity
Species: Sus scrofa
Database: Gene Ontology annotations
Description: Catalysis of the transfer of a galactose group from UDP-galactose to an acceptor molecule.
Identifier: GO:0035250
Parent terms: is a UDP-glycosyltransferase activity; is a galactosyltransferase activity
Child terms with annotated genes: beta-N-acetylglucosaminylglycopeptide beta-1,4-galactosyltransferase activity (5); N-acylsphingosine galactosyltransferase activity (1); N-acetyllactosamine synthase activity (5); lactose synthase activity (1); UDP-galactose:glucosylceramide beta-1,4-galactosyltransferase activity (2); N-acetyl-beta-D-glucosaminide beta-(1,3)-galactosyltransferase activity (4); N-acetylgalactosaminide beta-1,3-galactosyltransferase activity (2); xylosylprotein 4-beta-galactosyltransferase activity (1); galactosylxylosylprotein 3-beta-galactosyltransferase activity (1); N-acetyllactosaminide 3-alpha-galactosyltransferase activity (1); procollagen galactosyltransferase activity (2); lactosylceramide 4-alpha-galactosyltransferase activity (1); tRNA-queuosine(34) galactosyltransferase activity (1)
Aspect: molecular function
Evidence codes: IEA electronic annotation

Genes annotated directly (2):
- B3GALT6 (beta-1,3-galactosyltransferase 6): enables, IEA
- LOC397380 (beta-1,4-galactosyltransferase 4): enables, IEA

Further genes annotated to more specific terms (19):
A0A287AIY2 A0A5G2QHX1 A4GALT B3GALNT1 B3GALT1 B3GALT2 B3GALT4 B4GALT1 B4GALT2 B4GALT3 B4GALT5 B4GALT6 B4GALT7 COLGALT1 COLGALT2 GGTA1 LALBA QTGAL UGT8
